Organism: Mus musculus
Source: miEAA, GO Annotations indirect mature

microRNAs (34):
- mmu-miR-466k
- mmu-miR-466i-3p
- mmu-miR-1198-5p
- mmu-miR-466a-5p
- mmu-miR-1b-5p
- mmu-miR-743a-3p
- mmu-miR-466p-5p
- mmu-miR-5101
- mmu-miR-743b-3p
- mmu-miR-15a-5p
- mmu-miR-1187
- mmu-miR-511-3p
- mmu-miR-546
- mmu-miR-669c-3p
- mmu-miR-34b-5p
- mmu-miR-5113
- mmu-miR-3572-3p
- mmu-miR-129-5p
- mmu-miR-466f-3p
- mmu-miR-466d-5p
- mmu-miR-298-5p
- mmu-miR-362-3p
- mmu-miR-541-5p
- mmu-miR-9-5p
- mmu-miR-466e-5p
- mmu-miR-136-5p
- mmu-miR-466l-5p
- mmu-miR-3058-5p
- mmu-miR-466q
- mmu-miR-329-3p
- mmu-miR-709
- mmu-miR-669b-5p
- mmu-miR-466i-5p
- mmu-miR-467f

microRNA set: cytosolic pattern recognition receptor signaling pathway (GO:0002753)
